core
Homo sapiens, Harmonizome dataset GeneRIF Biological Term Annotations

The complete protein-nucleic acid complex that is the packaged form of the genome in a virus particle. (Gene Ontology, GO_0019013)

Set type: biological term
Association: gene-biological term associations from literature-supported statements describing functions of genes
Measurement: association by literature curation

Genes (777):
MYC, EPO, MIR128-1, HMOX1, ACP3, CABP1, H2AC20, NBAS, APAF1, TAP2, MAPKAPK3, SDC1, ST6GALNAC1, UBE2C, UGDH, TGFBR2, CTBP2, ZFP36, C4BPA, USP37, HES1, RAD17, ATAT1, SAA1, ITGA11,
CNOT2, PIKFYVE, DOK1, TTR, POMP, DRD1, PPARGC1A, PINK1, CRYGD, USP8, STRADA, HPRT1, FGB, HNF4A, E2F6, UMOD, WNT1, LGALS3, SPRY4, SLC39A1, CXCL12, HSP90AB1, PARP1, FOXO1, CAPRIN1,
IL12B, CD55, CLOCK, PPP1R13L, H1-1, USF2, BCL6, NUP93, CDKN1A, RPA1, FGF1, TGM3, NOD2, CD63, NDRG2, IFT81, PDCD10, CCND1, GABBR1, BCL11A, DGCR8, XRCC6, RASSF1, SIRT1, POU5F1,
SAP30L, KLF4, HBB, LUM, PRNP, VAC14, H3C15, DR1, PSMB4, ALB, SP3, KLF1, TTN, PTH1R, TAF4B, NPM1, TP73, CRYGS, SLC6A4, PJA2, CBS, UHRF2, MAPK14, HSPA5, TNFSF10,
MUC1, EGF, GPC5, ALOX5, PIGM, FOXP3, TNFRSF8, EIF4B, GLRA1, ATOX1, TAF12, IGF1, EIF2S3, REV1, RUNX1, ATF2, HNMT, BSG, MIR190A, MIR203A, ZBTB17, RUNX2, MGARP, BGN, EYA2,
SPTB, RAD18, C1QBP, SFTPB, TERC, CCNH, C5, PAM, HAMP, KIF11, TRIM5, IL4, CDK1, STAMBP, UTF1, EIF4A3, S100A4, BMP4, DLAT, CXCL8, POMT1, LDB3, SOX6, DTNBP1, SOX2,
CCL13, SOCS1, FANCD2, H2BC1, PLCB4, NR2C2, CUL5, MIR142, SCN1B, RBBP5, CFLAR, PRKCB, PLA2G4A, TSN, AMFR, CTSD, FMOD, KRIT1, PAXX, IL6, IL2, STAT5A, SNRPE, SIRT2, GTF2I,
MAPT, PAPPA, KDELR1, TOP3B, APOBEC3G, EDN1, ITPR1, SCN4B, POP7, RHOA, B2M, PPP2R5C, TDG, DCD, MIR192, HSPD1, TGFB1, CDH1, CCNE1, RNASE1, ITGB3, APOA1, JAK2, XRCC5, SET,
DBP, CSF2, TBP, MECOM, ESM1, SELPLG, IMPA1, TNF, IRF3, ABL1, PGLYRP1, SCN1A, UNC13D, TTK, MED1, FIG4, DUSP11, HNF1A, GHRL, XBP1, CHGA, PDCD1, VIPAS39, ITGA4, NEDD8,
HMGA1, HPX, DFFA, MIR152, DMBT1, PDE4A, MAP1LC3A, ZNF333, KCNH2, SKA2, APOE, MARK1, WASH6P, ERCC3, MIR92A1, MDM2, GEMIN4, NFE2L2, YY1, KIF15, STAT3, APOB, PER2, LARS1, SRPK2,
DICER1, GRB2, LGALS1, EP300, FOXM1, PRPF19, RELN, TERT, IGFBP1, MYO5A, CHMP3, CELSR3, NAP1L1, CADPS, INSL3, NR3C1, NFKB1, GATA3, GABRA3, CTSL, MED12, C1GALT1C1, ACY3, CXCL1, TARDBP,
APC, KIT, GFER, HPSE, JUN, BMP6, CKS1B, NASP, ADORA2A, AGR2, MGMT, CD44, CDKN1B, CYP2C19, DGAT1, TMEM147, NUF2, CYP2E1, F2, PPARG, USP5, HAX1, HERC2, GDF5, CRYAB,
C3, IRS1, USP7, MOB1A, MT2A, UFD1, SKA3, UBA3, CYP1A2, SMC3, SLC1A2, MAPK3, TNNI3, BRAP, BCHE, KSR2, HAUS6, PSME3, MYCN, NOP58, NDRG1, GSTP1, ARF1, POLB, TAF1B,
KMT2A, MIR122, MIR93, MAP3K12, BRD2, CHRNA4, MERTK, CDKN2A, TAF1C, IL12A, PGR, CCR4, MAD1L1, MIR200B, FKTN, TGFB3, RAB8A, VIPR2, PHB1, NCR2, SNAI1, ZNF652, HMGB1, PCK1, RAMAC,
DDX3X, FASLG, RGS3, SACS, MYB, GCNT3, GSN, FCGR3A, KRT75, HLA-A, RPP25, IGF2BP3, IFNG, USP11, CCM2, TP53BP2, SFTPD, STAT1, KIF2C, SGTA, DROSHA, ATG14, MCM4, STH, PDIA3,
GCNT1, PAK2, BLM, CYP1B1, ERG, MMP9, CASC3, ESR1, HLA-E, APOBEC3H, COL5A3, UBE2M, NANOG, ETS1, MIR125B1, DNMT3B, DRD2, NEWENTRY, DAOA, CD200, IFT74, POLG, SMYD3, SPTA1, RAG1,
PRIM2, SUPT16H, RPN1, FLNC, NR1H4, THBS1, LYZ, TOP2A, MAOA, PSMD1, WDR5, ENPP7, GLP1R, FANCG, PML, ASH2L, CHMP7, ATM, AR, NRP2, TAP1, SERPINF2, VHL, GPI, USF1,
HMGN5, NOS2, HIF1A, AKAP13, RAD51, FANCM, ADRB2, MIR145, FRMD6, MAF, PTPN6, CDKN2B, EIF3A, KAT5, NFKBIB, HABP2, RABGEF1, CALM1, RARB, ZCRB1, CD9, BANF1, ETS2, ITGB5, MET,
TFAP2E, HNRNPK, TCL1A, MMP14, TOP1, SKP2, CACNA1E, EIF4EBP1, PTPRN2, RNF31, ENPP1, PMEL, FERMT2, TOMM70, EML1, APOC4, FANCB, LACRT, ATXN7, GNAI3, SERPINC1, STK39, PPIA, DBF4, GJB2,
PTGS2, TP53, SKA1, HNRNPA2B1, RBM8A, LY96, RAB25, SAP30, SEM1, CD81, FAAP24, MTOR, SREBF1, TJP1, STAT6, NUP133, CCL5, LRRK2, PITX2, PLG, ST8SIA4, HDAC2, BMP5, TRIM28, PHF13,
PTP4A3, E2F1, APP, FUT8, NUP98, GEMIN5, CHMP1A, MCHR2, SOCS3, TNPO3, ICA1, TNRC6A, GP6, AMBRA1, SNCA, RYR1, CYP11B2, MCHR1, MB, AXL, IST1, PLIN2, IL10, KCNJ11, MMP10,
FANCF, MSH2, DAG1, STAT2, SDC4, YBX1, ERBB2, MAVS, BCL2, CREB1, ABCC8, ASPH, VIM, FLNA, MIR21, CD59, CCNA1, HMGB2, GTF2B, COL2A1, F8, CNTNAP2, FGF2, MAP2K7, ATF3,
CENPA, EIF2AK2, CEBPA, RPS18, NR1H3, CTNND1, GTF2H4, EIF4E, AP2M1, ANP32B, ACAN, GABRB2, BDNF, PPP2CA, AGT, MX1, VEGFA, RDH11, CRY2, INPP5K, SOCS7, WNT3A, BRCA1, SPTAN1, MAGOH,
ATP7B, MKI67, CALCR, CNOT1, C1GALT1, NUP107, RUVBL2, JUND, SEMG1, SEPTIN9, TGM1, REX1BD, PROM1, TPM1, LETM1, CASP3, CRYBB2, CYP2C9, MIR106A, CACNA1A, HCRT, TRAPPC3, IFNL3, DEFB126, CD4,
CHRM2, AIRE, MAPK1, RBBP8, TAF9, SUN2, H2AZ1, KAT2A, S100A1, TGFBR1, ITGB1, FH, SHH, GLIPR1, CEBPB, HAUS8, CDK9, GTF2H1, MAPK8, IL18, B4GALT2, CBFB, ARRB2, SLC2A3, MAT2B,
RAG2, RP2, AIM2, TUB, DNMT1, H2AX, TP63, CHAT, CASP7, BAG6, FXN, SERPINA12, TRB, PRKACA, KAT2B, FURIN, GDAP1, SRRM2, STRN3, CXCR4, TFPT, MAD2L1, TLR2, SOX9, DAXX,
PER3, RACK1, IL1B, REST, DCN, ABCB9, HTT, CDX2, BRIP1, ATRX, KRT1, TXNL4A, NOP56, DDX20, SRPK1, HMGN2, CXCL2, CNOT3, COL10A1, DAZL, PER1, MIR17, MEF2A, TPH2, AKT1,
SUPT3H, FAS, LAPTM4B, CTNNB1, ECM1, SP1, TAF4, DNAJC5, GSTT1, TAPBP, EZH2, NSD2, HSPE1, CSNK2A1, NOS3, LRP1, SLC6A3, BMAL1, FMR1, PTPRN, PKD2, AFF1, ATXN3, ITGAV, OAS1,
ASF1A, PLCD4, ARRB1, PGK2, APOA4, RUVBL1, SYNE2, NRG1, EGFR, GINS4, PTMA, NR1D1, CTCF, GABBR2, PIK3CA, CAPN3, CALR, MIR345, CDK2, NDC80, INO80, SLC18A1, ANGPTL3, PI4KA, FOXG1,
RAB27A, AFP, XPA, KRT5, SNU13, FGF7, IFNB1, CGB3, HSPA1A, TRAF6, IAPP, MCL1, CAMP, AGA, RAB18, NECTIN1, OFD1, FASN, CD274, DHX34, KDR, RB1, TP53BP1, LCK, SELP,
E2F4, KLK3, PTGIR, SQSTM1, CHMP1B, SYNE1, CNR1, MLH1, PSEN1, ADAMTS4, SLC47A1, CTDP1, DMTN, CD3G, SCLY, MDC1, BRCA2, GPC1, YWHAZ, NTRK1, STK11, PRPF31, APOBEC3C, CAB39, UBTF,
CCNT1, BCL2L1
